# LHX3 (LIM homeobox 3)

Organism: Homo sapiens
Source: ChEA3 tissue library, upper GI
Content: genes co-expressed with the factor in samples of this tissue

Co-expressed genes (300):
FAM201B HOXD11 HMX1 SSTR5 DUSP5P1 HSPE1P3 ABHD17AP4 C1QL4 IQCJ-SCHIP1 NEK2P4 SLC9A3P2 XRCC6P2 RP5-961K14.1 RP11-262H14.5 HOXD12 MYBL2 SLC25A5P5 VAX2 CCT5 SSU72L5 SRP9P1 PSPHP1 FOXM1 YBX1P2 GEMIN8P4
RP11-5P18.10 HTR6 PPIAP9 ALG1L6P ULBP3 PLK1 RANP1 CRYBB2 EIF5A FIBCD1 SSU72L2 ALX4 RP11-989E6.13 TLX1 CHCHD2P8 EGFR YWHAZP2 MTX1LP VOPP1 KRT74 KRT9 CDC25B HMGA1P8 AL021546.6 TIGD3
PAX7 ACTL8 RP11-216L13.21 KLK14 TSSK6 GJA3 KRT8P14 SCD FSCN1 H2BW1 RP11-540B6.2 AC078899.1 TEX19 PPIAL4C RP11-603B24.2 HNRNPA1P8 ANKRD63 HNRNPA3P10 COL17A1 LMNB1 HOXD13 HOXC10 RP11-500M8.7 XRCC6 VAV2
KLK6 GOT2 OR7C2 AHCY ESPNL PFN1 ALPP POTEF ANXA2P1 HOXC13 GTF2IP5 CHCHD2 TPX2 CCT6A PKM CCT5P2 EEF1A2 HDGF EEF1A1P16 RP4-641G12.4 GAPDHP38 PADI3 FAM53A CTC-308K20.3 RP11-146E13.5
WNT3A SAPCD2 CDH3 SPANXA1 SPANXA2 XRCC6P5 RP11-244F12.1 DEFB126 SPANXC EIF4H PDIA3 YBX1 PRPS1P2 MCM7 YWHAZP4 INHA AC018641.7 POLD2P1 USP17L1 EN1 NCAPD2 RBMXP2 YWHAG RPL9P29 AC090945.1
GAPDHP65 RANGAP1 TAS2R38 SUMF2 UBQLN4P1 HNRNPA3P12 KCNJ5-AS1 GOLGA8K CSE1L NECAB2 TSSK5P EIF4A1P7 HNRNPA1P26 KPNA2 RANP6 DARS2 WNT7B AJUBA LPCAT1 ANLN FASN HSPD1 MAGEB6 PKMP5 EMX1
CCT3 GAPDHP58 NUP210 NUTM2F G6PD HOXC9 ZNF572 PCNPP1 MCM4 SLC3A2 TPI1P2 MTSS2 RPS4XP3 ST13P12 RP11-61N20.3 SETP14 KRT18P28 RP11-447H19.1 ANXA2P3 CTD-3074O7.11 AC097711.1 ARTN RPSAP76 GAPDHP69 MSN
OR2AG2 SLC7A8 POTEKP USP17L4 ACTBP1 HNRNPA1P59 PRNP NUP188 NSUN2 TUBB4B SF3B3 RP11-550F7.1 ZNF280A FERMT1 RFWD3 RP11-571M6.15 ST13P3 IRAK1 CYP2F2P HSPE1-MOB4 IMPDH1P6 ITGA6 PSPH ARF3 VSX2
KRT8P48 OXCT2 LY6E IRX2-DT SH2D2A SAR1AP1 CS MYOF RPN2 HSPD1P5 NAP1L4P2 HNRNPA1P28 ZNF488 RPL7AP58 HNRNPA3P1 RP1-15D7.1 KRT8P13 EIF5AP4 KCNH4 MCM2 EIF3C ISG15 CEP55 KDM1A RP11-293I14.2
RP11-390G14.1 TVP23C-CDRT4 EIF3B NRG1 GNRHR2P1 KLK9 BNIP3P11 KRT8P32 PAX2 PPP1R26 LDHA SNRPFP1 CAPN1 SCDP1 DAMA-236L13.20 ACTG1P24 RP5-850E9.3 POM121 ATOH7 RP11-274B21.4 PXN SENP3-EIF4A1 TIMCCP1 SLC25A5 CHCHD2P2
ELF4 SUPT16H SLC7A5 CCDC187 LGALS3BP CPA5 RP11-761N21.2 PSME2P2 RP11-343C2.11 RP4-738P11.4 UGT1A2P RP11-598P20.3 CTD-2033A16.2 KRT8P5 HOXD9 CYCSP39 HNRNPKP1 LAPTM4B KRT8P7 TUBB2BP1 ST13P13 PRR25 TPD52L2 RCC2 SNRPB
MMP14 UGT1A3 UCN2 AC004129.9 CDC42P3 VSTM5 GART BST2 RPS2P5 LAMA5 BNC1 RPL7AP57 EFNA2 WNT10A OAS3 LL0XNC01-116E7.4 HSP90AB1 RP11-651P23.4 EIF4G1 ACTBP2 KREMEN2 TOMM34 CAV1 RP11-565P22.6 SPR
